trigeminal nerve development
Danio rerio, Gene Ontology annotations

The process whose specific outcome is the progression of the trigeminal nerve over time, from its formation to the mature structure. The trigeminal nerve is composed of three large branches. They are the ophthalmic (V1, sensory), maxillary (V2, sensory) and mandibular (V3, motor and sensory) branches. The sensory ophthalmic branch travels through the superior orbital fissure and passes through the orbit to reach the skin of the forehead and top of the head. The maxillary nerve contains sensory branches that reach the pterygopalatine fossa via the inferior orbital fissure (face, cheek and upper teeth) and pterygopalatine canal (soft and hard palate, nasal cavity and pharynx). The motor part of the mandibular branch is distributed to the muscles of mastication, the mylohyoid muscle and the anterior belly of the digastric. The mandibular nerve also innervates the tensor veli palatini and tensor tympani muscles. The sensory part of the mandibular nerve is composed of branches that carry general sensory information from the mucous membranes of the mouth and cheek, anterior two-thirds of the tongue, lower teeth, skin of the lower jaw, side of the head and scalp and meninges of the anterior and middle cranial fossae.

Identifier: GO:0021559
Synonyms: cranial nerve 5 development; cranial nerve V development
Parent terms: is a cranial nerve development
Child terms with annotated genes: trigeminal nerve morphogenesis (1)
Aspect: biological process
Evidence codes: IGI genetic interaction; IMP mutant phenotype

Genes annotated directly (3):
- dlx3b (distal-less homeobox 3b): acts upstream of or within, IGI with ZFIN:ZDB-MRPHLNO-050209-10, ZFIN:ZDB-MRPHLNO-050209-9 PMID:15581883; IGI with ZFIN:ZDB-MRPHLNO-050209-11, ZFIN:ZDB-MRPHLNO-050209-12 PMID:15581883
- dlx4b (distal-less homeobox 4b): acts upstream of or within, IGI with ZFIN:ZDB-MRPHLNO-050209-10, ZFIN:ZDB-MRPHLNO-050209-9 PMID:15581883; IGI with ZFIN:ZDB-MRPHLNO-050209-11, ZFIN:ZDB-MRPHLNO-050209-12 PMID:15581883
- gli1 (GLI family zinc finger 1): acts upstream of or within, IMP PMID:10331983

Further genes annotated to more specific terms (1):
- cad (carbamoyl-phosphate synthetase 2, aspartate transcarbamylase, and dihydroorotase)
